mitochondrial outer membrane fusion
Saccharomyces cerevisiae S288C, Gene Ontology annotations

The membrane organization process that joins two mitochondrial outer membranes to form a single membrane.

Identifier: GO:1990626
Synonyms: mitochondrion outer membrane fusion
Parent terms: is a outer mitochondrial membrane organization; part of mitochondrial fusion
Aspect: biological process
Evidence codes: IBA biological aspect of ancestor; IEA electronic annotation; IMP mutant phenotype

Genes annotated directly (3):
- FZO1 (mitofusin): involved in, IMP PMID:15087460; IEA
- MGM1 (dynamin-related GTPase MGM1): involved in, IMP PMID:15087460
- UGO1 (mitofusin complex protein UGO1): involved in, IMP PMID:15087460; IBA

Shown not to apply (1):
- MGM1 : involved in, IMP PMID:17055438

Complexes and other annotated entities (1):
- FZO1-MGM1-UGO1 complex: involved in, IMP PMID:15087460
